Organism: Homo sapiens
Source: Harmonizome dataset GeneRIF Biological Term Annotations
Set type: biological term
Association: gene-biological term associations from literature-supported statements describing functions of genes
Measurement: association by literature curation

Genes (342):
A4GNT ABCA1 ABCB10 ABCB6 ABCC6 ABCG8 ABHD4 ACACA ACHE ADAMTS1 ADAMTS10 ADAMTSL1 ADCYAP1 ADRB1 AGER AGMAT AIM2 AKR1B10 AKT1 ALAD ALAS1 ALAS2 ALDH1A2 ALOX15 ALOX5
ALOX5AP AMPD2 APC AR AREG ASNS ATF4 ATP2A2 B3GALT6 B3GAT1 B3GAT2 B4GALNT1 BACE1 BDKRB1 BDKRB2 BMP2 BRCA1 CACNA1C CALCR CASP8 CASR CDKN1A CDX2 CFTR CGA
CHGB CHPF2 CHST1 CHST10 CHST11 CHST12 CHST14 CHST2 CLN5 COASY COMT COQ2 COQ5 COQ8A CORIN COTL1 COX10 CPOX CRTC2 CTNNB1 CXCL8 CYP11A1 CYP11B1 CYP11B2 CYP17A1
CYP19A1 CYP2C8 CYP2J2 CYP3A4 CYP7A1 DAGLA DAGLB DEFB103B DES DHDDS DIAPH1 DICER1 DKK3 DNAJC24 DOLK DPH5 DROSHA DSE E2F1 EBP EDC4 EDN1 EGFR EGR1 ELAVL1
ELOVL4 ENO1 ERBB2 EREG ERLIN1 ERLIN2 ERN1 ESR1 ESR2 EXT1 EXTL2 F2 F8 FABP1 FADS1 FADS2 FAR1 FASN FCAR FECH FGF19 FGF2 FOXO4 FSHR FST
FSTL3 FUT3 FUT4 FUT6 FUT7 FXN GAD2 GAPDH GATA1 GCH1 GDE1 GFER GFPT1 GGT1 GLCE GLRX2 GLRX5 GNE GNPAT GPAT3 GPAT4 GPC1 GPS2 GSR GSTA3
GUCY2C GZMB HAS2 HCAR2 HCAR3 HDC HGF HGSNAT HIF1A HLA-B HMGCL HMGCR HMOX1 HNF1A HPSE HS3ST5 HSD17B12 HSD17B7 HSPA5 HSPB2 HTR3A IAPP IBA57 IFITM2 IFITM3
IFNB1 IFNG IGF1R IGH IL10 IL31 IL6 IMPDH1 INHBA INS INSR ISCA1 ISCU ITGA2 ITGB1 KLF11 KLF4 KLF7 KLK1 LMAN1 LPCAT2 LPCAT4 LRP1 LTA4H LTF
MAP1LC3A MAP2K2 MAPK1 MAPKAP1 MAPT MAT2A MDK MGAT4A MGAT4B MIR125B1 MIR125B2 MIR130A MIR133A1 MIR17 MIR342 MIR34A MIR630 MMP2 MMP9 MMS19 MOCS1 MOCS3 MT-ATP6 MTHFD1 MTHFR
MTOR MTTP MUC1 MUC16 MUC5B MUC7 MVK MYCN MZF1 NAMPT NEU3 NFKB1 NFS1 NOS2 NOS3 NOTCH3 NQO1 NR0B2 NR1H4 NR2F1 NR3C1 NRG1 NT5E ODC1 OPRK1
ORMDL1 ORMDL2 ORMDL3 PANK2 PDIA2 PEPD PGAM1 PIGN PIGV PLA2G1B PLA2G4A PLA2G4C PLAU PLSCR3 POMC POMGNT1 POMT1 POMT2 PON1 PORCN PPARG PPARGC1A PRKCD PRNP PROZ
PTGER2 PTGES PTGS1 PTGS2 PTPN1 PTPN11 PYY RCN3 RDH10 RGN RHOA RIGI RPS17 RRBP1 RRM2 RSAD2 S100B SCNN1A SELENOP SERPINF1 SERPING1 SFTPC SGMS2 SHMT1 SHMT2
SI SIRT2 SLC22A4 SLC25A39 SLC7A11 SOD1 SOX9 SPHK1 SPPL3 SREBF1 SREBF2 SRSF2 SRSF5 ST3GAL4 ST3GAL5 ST6GAL1 STAR STAT3 STK11 TAF1 TH TIAL1 TLR2 TLR4 TM7SF2
TMEM14C TNF TNFAIP6 TNFSF11 TP53 TPCN1 TPH1 TPH2 TRAM2 TRIM7 TSPO TSTD1 VEGFA VWF WNT4 XDH XYLT1

Gene set: biosynthesis
The chemical reactions and pathways resulting in the formation of substances; typically the energy-requiring part of metabolism in which simpler substances are transformed into more complex ones. (Gene Ontology, GO_0009058)
